Anxa5
Mus musculus, miEAA, miRTarBase mature

microRNAs (3):
- mmu-miR-124-3p
- mmu-miR-1a-3p
- mmu-miR-324-3p
